Organism: Caenorhabditis elegans
Source: Gene Ontology annotations
Aspect: biological process
Evidence codes: IBA biological aspect of ancestor

Genes annotated directly (1):
- plc-3 (1-phosphatidylinositol 4,5-bisphosphate phosphodiesterase gamma plc-3): involved in, IBA

GO term: positive regulation of epithelial cell migration
Any process that activates or increases the frequency, rate or extent of epithelial cell migration.
Identifier: GO:0010634
Parent terms: is a regulation of epithelial cell migration; is a positive regulation of cell migration
Regulates: positively regulates epithelial cell migration
